# ANKRD36

Organism: Homo sapiens
Source: miEAA, NPInter mature

microRNAs (5):
hsa-miR-1238-3p, hsa-miR-141-3p, hsa-miR-362-3p, hsa-miR-500b-5p, hsa-miR-664a-3p
